Disease: classic galactosemia
Species: Mus musculus
Database: Alliance of Genome Resources disease annotations
Description: A galactosemia that has material basis in homozygous or compound heterozygous mutation in the GALT gene on chromosome 9p13.3.
Identifier: DOID:0111459
Synonyms: classic galactosemias; GALAC1; galactose 1 phosphate uridyltransferase deficiency; galactose 1 phosphate uridyl transferase deficiency disease; galactose 1 phosphate uridylyltransferase deficiency; galactosemia I
Parent terms: is a autosomal recessive disease; is a galactosemia
Evidence codes: IEA electronic annotation

Associated genes (1):
- Galt (galactose-1-phosphate uridyl transferase): implicated via orthology, IEA based on GALT (Hsa), Galt (Dme), Galt (Rno), galt (Dre)
